# post-transcriptional regulation of gene expression

Organism: Canis lupus familiaris
Source: Gene Ontology annotations
Aspect: biological process
Further genes annotated only to more specific terms: 543
Evidence codes: IBA biological aspect of ancestor; IEA electronic annotation; ISS sequence or structural similarity

Any process that modulates the frequency, rate or extent of gene expression after the production of an RNA transcript.

Genes annotated directly (2):
- METTL16 (methyltransferase 16, RNA N6-adenosine): involved in, IBA; IEA
- TDRD7 (tudor domain containing 7): involved in, ISS

Genes annotated directly: involved in, IEA (16):
ACE ATG14 CAV1 CDC37 IGF2BP2 LARP1 LIN28B LOC119876038 PER1 PUM1 PUM2 RIDA TARBP2 YTHDC1 ZC3H7A ZC3H7B

Genes annotated directly: involved in, IBA (7):
PABPC5, PABPC1L, PABPC4L, LOC119878910, TRIM71, RBMS2, PABPC4

Identifier: GO:0010608
Synonyms: posttranscriptional regulation of gene expression
Parent terms: is a regulation of gene expression
Child terms with annotated genes: regulation of translation (203); mRNA localization resulting in post-transcriptional regulation of gene expression (1); post-transcriptional gene silencing (279); regulation of RNA stability (123)
